Gene set: MP_ABSENT_SUBMANDIBULAR_GLAND
Species: Mus musculus
Database: MSigDB 2026.2.Mm, Mammalian Phenotype Ontology
Description: absence of either of the large major salivary glands situated beneath the mandible
Exact source: MP:0009524

Members (7):
- Edn1 (endothelin 1)
- Ednra (endothelin receptor type A)
- Fgf10 (fibroblast growth factor 10)
- Fgfr2 (fibroblast growth factor receptor 2)
- Pitx1 (paired-like homeodomain transcription factor 1)
- Satb2 (special AT-rich sequence binding protein 2)
- Twsg1 (twisted gastrulation BMP signaling modulator 1)
